cellular response to methylglyoxal
Rattus norvegicus, Gene Ontology annotations

Any process that results in a change in state or activity of a cell (in terms of movement, secretion, enzyme production, gene expression, etc.) as a result of a methylglyoxal stimulus. Methylglyoxal is a 2-oxoaldehyde derived from propanal.

Identifier: GO:0097238
Parent terms: is a response to methylglyoxal; is a cellular response to aldehyde; is a cellular response to ketone
Child terms with annotated genes: cellular detoxification of methylglyoxal (6)
Aspect: biological process
Evidence codes: IDA direct assay

Genes annotated directly (1):
- Akr1b1 (aldo-keto reductase family 1 member B1): involved in, IDA PMID:12604218

Further genes annotated to more specific terms (6):
ENSRNOG00000069013 Park7 Hagh Haghl Pnkd Gatd1
